L-DOPA binding
Mus musculus, Gene Ontology annotations

Binding to L-DOPA, the modified amino acid (2S)-2-amino-3-(3,4-dihydroxyphenyl)propanoic acid.

Identifier: GO:0072544
Parent terms: is a amino acid binding; is a carboxylic acid binding; is a modified amino acid binding
Aspect: molecular function
Evidence codes: IBA biological aspect of ancestor; IEA electronic annotation; ISO sequence orthology; ISS sequence or structural similarity

Genes annotated directly (1):
- Gpr143 (G protein-coupled receptor 143): enables, IEA; ISS; IBA; ISO
